# Club (id:120)

Organism: Homo sapiens
Source: Enrichr library HuBMAP ASCT plus B augmented w RNAseq Coexpression
Set type: marker genes of a cell type
Resource: https://hubmapconsortium.github.io/ccf-asct-reporter/

Genes (99):
- ABCA13 (ATP binding cassette subfamily A member 13)
- ABO (ABO, alpha 1-3-N-acetylgalactosaminyltransferase and alpha 1-3-galactosyltransferase)
- ADGRF1 (adhesion G protein-coupled receptor F1)
- ADH7 (alcohol dehydrogenase 7 (class IV), mu or sigma polypeptide)
- AGR2 (anterior gradient 2, protein disulphide isomerase family member)
- AGR3 (anterior gradient 3, protein disulphide isomerase family member)
- AMY1C (amylase alpha 1C)
- ANKRD66 (ankyrin repeat domain 66)
- AQP5 (aquaporin 5)
- B3GNT3 (UDP-GlcNAc:betaGal beta-1,3-N-acetylglucosaminyltransferase 3)
- B3GNT7 (UDP-GlcNAc:betaGal beta-1,3-N-acetylglucosaminyltransferase 7)
- BPIFA1 (BPI fold containing family A member 1)
- BPIFB1 (BPI fold containing family B member 1)
- C1orf116 (chromosome 1 open reading frame 116)
- C1orf87 (chromosome 1 open reading frame 87)
- CAPN13 (calpain 13)
- CAPN8 (calpain 8)
- CCKAR (cholecystokinin A receptor)
- CEACAM5 (CEA cell adhesion molecule 5)
- CEACAM6 (CEA cell adhesion molecule 6)
- CFAP65 (cilia and flagella associated protein 65)
- CFTR (CF transmembrane conductance regulator)
- CIMIP1 (ciliary microtubule inner protein 1)
- CLDN18 (claudin 18)
- COL17A1 (collagen type XVII alpha 1 chain)
- CTSE (cathepsin E)
- CXCL17 (C-X-C motif chemokine ligand 17)
- CYP2A13 (cytochrome P450 family 2 subfamily A member 13)
- CYP2B7P (cytochrome P450 family 2 subfamily B member 7, pseudogene)
- DMBT1 (deleted in malignant brain tumors 1)
- DNAH12 (dynein axonemal heavy chain 12)
- DNAH3 (dynein axonemal heavy chain 3)
- DUOX2 (dual oxidase 2)
- DUOXA1 (dual oxidase maturation factor 1)
- DUOXA2 (dual oxidase maturation factor 2)
- ELF3 (E74 like ETS transcription factor 3)
- EPPIN-WFDC6 (EPPIN-WFDC6 readthrough)
- ERN2 (endoplasmic reticulum to nucleus signaling 2)
- FAM216B (family with sequence similarity 216 member B)
- FAM3B (FAM3 metabolism regulating signaling molecule B)
- FAM3D (FAM3 metabolism regulating signaling molecule D)
- FER1L6 (fer-1 like family member 6)
- FMO6P (flavin containing dimethylaniline monoxygenase 6, pseudogene)
- FUT2 (fucosyltransferase 2 (H blood group))
- FUT3 (fucosyltransferase 3 (Lewis blood group))
- GABRP (gamma-aminobutyric acid type A receptor subunit pi)
- GALNT5 (polypeptide N-acetylgalactosaminyltransferase 5)
- GJB4 (gap junction protein beta 4)
- GKN2 (gastrokine 2)
- GSTA1 (glutathione S-transferase alpha 1)
- HHLA1 (HHLA1 neighbor of OC90)
- HHLA2 (HHLA2 member of B7 family)
- ITGB6 (integrin subunit beta 6)
- KRT13 (keratin 13)
- KRT4 (keratin 4)
- LAMC2 (laminin subunit gamma 2)
- LCN2 (lipocalin 2)
- LIPH (lipase H)
- LRRK1 (leucine rich repeat kinase 1)
- MACC1 (MET transcriptional regulator MACC1)
- MAP3K19 (mitogen-activated protein kinase kinase kinase 19)
- MS4A8 (membrane spanning 4-domains A8)
- MSLN (mesothelin)
- MUC13 (mucin 13, cell surface associated)
- MUC16 (mucin 16, cell surface associated)
- MUC2 (mucin 2, oligomeric mucus/gel-forming)
- MUC4 (mucin 4, cell surface associated)
- MUC5AC (mucin 5AC, oligomeric mucus/gel-forming)
- PIGR (polymeric immunoglobulin receptor)
- PLEKHS1 (pleckstrin homology domain containing S1)
- RP1 (RP1 axonemal microtubule associated)
- SACK1E (scaffolding CK1 anchoring protein E)
- SCEL (sciellin)
- SCGB1A1 (secretoglobin family 1A member 1)
- SCGB3A1 (secretoglobin family 3A member 1)
- SCGB3A2 (secretoglobin family 3A member 2)
- SCNN1A (sodium channel epithelial 1 subunit alpha)
- SERPINB3 (serpin family B member 3)
- SFTA2 (surfactant associated 2)
- SFTPA1 (surfactant protein A1)
- SFTPA2 (surfactant protein A2)
- SFTPB (surfactant protein B)
- SLC34A2 (solute carrier family 34 member 2)
- SLC44A4 (solute carrier family 44 member 4)
- SLC6A14 (solute carrier family 6 member 14)
- SLPI (secretory leukocyte peptidase inhibitor)
- ST6GALNAC1 (ST6 N-acetylgalactosaminide alpha-2,6-sialyltransferase 1)
- STOML3 (stomatin like 3)
- SYT8 (synaptotagmin 8)
- TEKT1 (tektin 1)
- TMC5 (transmembrane channel like 5)
- TMCO5A (transmembrane and coiled-coil domains 5A)
- TMEM92 (transmembrane protein 92)
- TMPRSS2 (transmembrane serine protease 2)
- TMPRSS4 (transmembrane serine protease 4)
- UCN3 (urocortin 3)
- VWA3B (von Willebrand factor A domain containing 3B)
- WFDC2 (WAP four-disulfide core domain 2)
- WFDC6 (WAP four-disulfide core domain 6)
